# chronic lymphocytic leukemia cell

Organism: Homo sapiens
Source: Harmonizome dataset TISSUES Curated Tissue Protein Expression Evidence Scores
Set type: tissue
Association: protein-tissue associations by integrating evidence from manual literature curation
Measurement: association by literature curation

Cell of a neoplastic disease of middle or old age, characterized by excessive numbers of circulating lymphocytes of normal, mature appearance, usually B-lymphocytes; presumably a neoplastic transformation of lymphoid stem cells. (BRENDA Tissue and Enzyme Source Ontology, BTO_0001546)

Genes (2164):
NAGK, SNX16, AGTPBP1, KLC2, ERC1, UBR5, RBM27, HMGXB4, H4C9, RAP1GAP, GTF2F1, CRTC3, EDC4, RRP8, TMEM245, SESN1, SRSF11, EEF1D, TMEM26, STMN1, CHEK1, CALM3, TFRC, RABL6, LCK,
GLCCI1, GAB2, ATF4, EPB41L2, CDC25B, ISL2, HELB, NUP210, MAST2, LARP1, ETV6, NIPBL, PSIP1, NARS1, MCM7, DYNC1I2, R3HDM1, PRKAR2A, TET2, PPP6R2, PSME3, EXOC4, PDCD11, H4C4, OGA,
GIMAP5, TPMT, SBF1, NUP133, TCF12, IL2RG, AKT1S1, CLNS1A, COG3, HACD3, AP1AR, STRIP1, CDC16, CCDC14, PXK, EAF2, ADI1, JADE3, SLBP, DENND4C, CUL4B, CLPX, SFSWAP, HASPIN, CEP55,
KAT7, PUM1, TBC1D4, EHD1, EIF4EBP1, ERCC6L, DOCK2, POLR2A, NSUN2, NFATC2, DENND1B, PRKCQ, DTL, MBD1, SYMPK, SPC24, H3-3B, APBB1IP, RIF1, HEBP2, FLI1, SCAF4, CSRP1, TRMT61A, MIDEAS,
NPHP3, ARFGAP3, RNF14, UBFD1, NUP35, SIMC1, DDX24, CDCA7L, FUNDC2, NELFA, NCAPG, EXOC1, FNBP4, TBC1D12, LARP7, RC3H2, SETMAR, BCAR3, ABCF1, SLC2A1, CDCA2, PLCL2, SURF2, SH3KBP1, NCK1,
CRTC2, STIL, GGA1, STXBP5, TLE2, FAM120A, BCL9, CTDSPL2, FOXK1, LUC7L3, GTF3C2, GPSM1, DDX20, CRIP2, MMACHC, NSMCE2, RAMAC, ATP5F1A, SLX4, PHF23, SETX, PPM1D, GSK3B, RELB, LAMA5,
DOCK10, STAM2, TTLL12, C19orf47, AIDA, LIN37, PPIP5K2, CD48, RPS6KB1, EEF1B2, ATP5F1B, RACGAP1, FKBP15, EIF2B5, DLST, LAMTOR1, SKI, PHIP, SMG9, PAX2, INO80, RSL1D1, AKAP8, ANAPC4, RPL18A,
MECP2, PHKA1, DNAJC1, KDM5C, PPP4R3A, TAF4, SHTN1, TP53I11, EMC1, ASXL1, TACC1, RNF168, DIP2B, RIOK1, SIT1, NUSAP1, BRIP1, CLINT1, TAF9, SAP30BP, ERF, DCP1B, GATAD2A, TMX1, H3C14,
KMT2A, AFDN, PRKACA, ICAM2, SMC5, RANBP10, RNF8, MLLT10, PRPF6, KIF1C, RICTOR, POLR1A, TWF2, MFSD6, LDHB, MTA2, TYMS, CNKSR2, EOMES, TBC1D22A, ASF1A, SIRT3, UBR4, RNF130, AMBRA1,
MACO1, SEPTIN9, RPS19BP1, CPSF4, MYO9B, CTNNA1, NKAP, SRRT, CPSF6, UBE2O, TOMM20, TSR3, THY1, TMEM9, ESYT2, POC5, ARAF, CNOT2, STK11IP, PTPN11, BCCIP, RIC8A, INF2, SCAF1, SRRM2,
PAK1, EIF4G3, EMSY, PI4K2A, RREB1, ADARB1, PDZD8, THOC5, LARP4, CHD4, CBX5, SLC5A10, ANKLE2, JUNB, NCAPH, SYNE2, PAPOLG, RAPGEF2, RNF113A, PHACTR4, PI4K2B, GOLGA8B, EIF5, MBD2, CCT3,
LATS1, FAM133B, PIAS1, PACS1, CCDC137, PAX5, RPS17, TBC1D10A, TOP2A, PUS7, BRD8, H4C2, SF3A3, PARN, SYNE1, ABL1, SRCAP, HMGA1, RBMXL1, ABHD17A, SERBP1, PELO, LRRC47, ELF4, BTN3A3,
ADGRE5, MDC1, NELFE, SNAPC4, C1orf35, KSR1, SIPA1L3, HLA-E, ITK, SMCR8, CR2, SUB1, MPHOSPH9, PCM1, RBM7, GPI, SF1, UBXN2B, REEP1, STX7, IL1RAP, NAA15, EPN1, PRPF40A, RNF4,
CDK5RAP2, GRB2, C9orf78, TARDBP, SYDE2, H3C15, CASC3, DOCK7, CFL1, NEDD4L, EHBP1, BRAT1, BOD1L1, IFT140, FOS, AMPD2, PPP1R12A, ATRX, SEMA4D, TBC1D5, FOXN3, PCIF1, PRAG1, APBB2, ACAP2,
RAB3IP, TXNL4A, DMAP1, FAM234A, SMARCA2, LPIN1, SRPK1, GRSF1, PAXBP1, ARHGEF7, ARMC1, CD1D, NADK, RRP9, CLDND1, RPS3, EIF3F, QRICH1, PDIA3, GTF3C3, PPP1R18, AKT2, PDCD5, CDK11A, ERI1,
RGS14, UBXN7, RBM25, MYBBP1A, KIF21B, U2AF2, HIPK1, LAS1L, GTF3C4, P2RY8, SF3A1, SMN2, ADNP, ANKRD13D, BIN1, SLC12A4, ACLY, MAPK6, CDC37L1, RANBP3, PIK3R2, HBS1L, MAP4K4, PSMD14, SMARCAD1,
PRRC2B, COL6A2, VIRMA, SPATS2, NOP56, DNAJA1, EIF5B, TBC1D25, SPATA2, MYH10, SSBP4, UBA5, FOXK2, BAZ1A, SLC39A6, SNRK, PGRMC2, TRAPPC12, ARHGEF26, H4C13, RBM15B, CD247, UBL4A, PTPRU, PDIA6,
EXOSC9, ARID1B, HNRNPH2, PANK2, CIAPIN1, RAD50, MEPCE, PTPN23, ARAP1, DCAF6, HIRA, SSBP2, TFIP11, IFI16, PANK1, MCM3, FTSJ3, SIRT2, RAB3GAP1, PSMA5, ABLIM1, CD28, CHTF8, ICAM5, KHDC4,
DYRK1A, LEO1, MTMR2, ARHGAP39, G3BP2, ENPP1, HNRNPDL, SLC4A2, ARHGEF6, AFTPH, HECA, BCL11A, RBM17, CWF19L2, TNRC6C, PINX1, LEMD3, MED1, HIRIP3, CARMIL1, NCBP1, RIPK1, EML3, RNF213, IKZF2,
TESPA1, BSG, INSR, PDE12, CALM1, DPF2, RBM8A, NUP188, LMO7, CTU2, SULT4A1, BMP2K, HCLS1, CD83, COA8, EIF3J, LCP1, DTNBP1, KCTD12, ESPL1, PGAM1, HNRNPU, NUMA1, TJAP1, CCDC88A,
IRAK4, CTTN, BAHD1, IRF2BPL, BOK, SASH3, DENND4A, TLE4, ARHGAP15, MIER3, SETD2, TTC7A, DGCR8, EVL, SLC12A6, GNL1, G3BP1, SF3B2, ARHGAP25, ITSN2, EIF2A, HELZ, CUX1, EIF4B, ITPKB,
PAG1, NOC3L, SUPT7L, BCL7A, PROM2, TSC1, FAM171A2, ELP3, TXNRD1, LNPEP, CHAF1B, KIF22, SYNJ2, N4BP2, SPN, AMPD3, TRIM28, CIZ1, CDV3, MAPK1, FAT1, NR2C2, LRCH4, NF1, SLC39A14,
DNAJC17, CAMSAP1, ANKS6, SPRY2, RAB11FIP1, MAP3K3, SMNDC1, TFEB, GPS1, FOXJ2, NRDC, SYK, MATK, CHCHD3, SIK3, CEP250, GIT2, TBC1D1, MBD3, DHCR7, ABHD17AP1, MCM3AP, KIDINS220, TUSC2, PAK2,
EP400, RAD23B, MRGBP, CACNA1I, LIN9, STK3, ITGB1, BAP1, PRR12, CDK7, PER1, CEP76, CEP162, EBAG9, MCRS1, CDT1, INPP5F, FNBP1, CBFA2T2, DDI2, RPS6KC1, DBF4, TACC3, FLNA, CBL,
MPZL1, H3-3A, UCKL1, CD44, ACIN1, NKTR, NOLC1, TERF2, C1orf174, SMC4, PWP2, KDM5A, TBC1D10B, CDK13, MTSS2, RCOR1, DPH2, FBXO38, ADAR, CSTF2, EI24, SNAPC5, PSMF1, CLIP1, SEC31A,
HECTD4, MARCKSL1, PKN2, MED13L, JMJD1C, CPEB1, ATP7A, PRPF31, MAP9, NIBAN2, BABAM1, BCAS3, MYBL2, TTF1, E2F1, CGN, DYNC1I1, PRPF38A, NUP153, LNPK, RBM15, RBM10, R3HDM2, ATP5ME, NECTIN1,
LIG3, MORC3, ARSK, ATP2A3, CCDC9, STX6, N4BP1, CLN6, SSBP1, MCM10, SLC6A6, ARHGAP4, NLK, ESF1, CACYBP, UBN1, SLC1A4, CKAP5, TMEM184B, GORASP1, CBLL1, SND1, PSMD1, DNAJC9, STK17B,
KLC4, ACACA, ANXA6, POLDIP3, LTV1, ATP1B1, CD3D, TGM3, CENPU, SEC16A, ARFIP1, NDUFB2, LRRFIP2, CLCN7, CHD7, GUK1, HDAC4, NUP98, TSLIG2, EMD, IMPA1, RADIL, CEP170, MTBP, DNAJC2,
SLC7A1, MYO5A, KAT6A, APBA1, BIRC2, GCH1, SSB, TNIK, TSHZ3, KTI12, FANCE, BRCA1, NCOR2, ARHGAP11A, INTS1, DENND1A, PPFIA3, NUP88, BIN2, SMG7, CTR9, SNTB2, ATP8A1, GPBP1L1, SNRNP70,
SCAMP3, MED4, INO80B, RAD54L2, ALDOA, PIK3C2A, SLC3A2, BRD1, LDB1, NDRG1, FBRSL1, EPS15L1, L3MBTL3, ENGASE, CD3E, SNRNP200, SLAMF6, MPHOSPH10, CIRBP, PSD4, RBMX, PHC1, SNORA25, PAPOLA, LARP1B,
PSMA3, STAT1, AEBP2, SMTN, THUMPD1, MICALL1, SLK, GGT1, ARFGAP1, CCAR2, FAF1, PGRMC1, PI4KB, OXR1, CCDC86, LIPE, CLASP2, TAB1, ARHGEF12, CSPP1, MIOS, DCLRE1C, KMT5C, PRKAB2, PDE7B,
AP3B2, TAF6, MYDGF, SMARCC2, MAML1, RNF208, PWP1, PML, PKN1, RPRD2, H1-10, RPL14, IRF2BP1, STAG2, DDX10, H1-5, TMEM192, PCBP2, OSBPL11, TAF1, HERC1, BBX, GATA3, PRPSAP2, PLEKHA7,
DDB2, DHX30, LSP1, FERMT3, GNL3, RAET1G, AKIRIN2, NACC1, RETREG2, FAM114A2, SART1, VSIR, NRBP1, C2CD2L, SF3B1, POLM, SOS1, PIK3R1, UBE3A, MAVS, AFF4, SNORA29, NUP107, RPP38, CTIF,
PPP6R1, TLN1, UBAP2L, NUP62, CCDC28B, METTL3, RAF1, SKA3, TLK2, NCBP2, NUP205, HSF1, C1orf198, FERMT2, RETREG3, MAPKAPK5, FLOT1, CCNYL1, CYB561D2, SP110, TCF3, SLC7A6OS, RANGAP1, FZR1, ANKHD1,
HRNR, H4C12, CNTN6, KDM6A, MELK, BUB1, KDM1A, NOA1, DHX34, MPHOSPH8, AP2A1, ICAM3, NSFL1C, SENP7, RING1, IGKV5-2, RBL2, NSRP1, GRIPAP1, PTPRK, EDC3, GAK, MCM4, GALNT5, CDC50A,
MYO18A, CHAMP1, CARD11, PTPRE, GMPS, PHF12, MEN1, NEK4, CDK2, KIF23, CEBPZ, PIKFYVE, ATP2A2, ATF2, IFNAR1, SMC1A, NDRG3, SPTAN1, CD109, CCNH, BNIP2, COG6, EIF3G, ITGA5, NHERF1,
EGR1, NUCB2, HDLBP, HSPD1, SELL, TAF7, PHF3, TP53BP2, FXR2, EFHD2, PHRF1, FUBP1, SLC35F2, GPATCH8, HOMEZ, CAAP1, ECT2, SMG1, PRIMPOL, DDX46, ARL6IP4, NR3C1, TMOD3, TNRC6B, BRPF3,
DOK1, SPAG9, RIOK2, EIF3A, CDC27, HPS5, RERE, CRAMP1, NUCKS1, ADAM10, GPSM3, GTF2B, KIF1B, DIAPH1, CHAF1A, BCL2L2, RBL1, BTN2A1, SAP30L, KISS1, LMTK2, SYNJ1, FKBP10, DIDO1, BAZ1B,
HNRNPD, MTMR9, H4C11, TMX2, CANX, KDM2B, UBAP2, HTT, SLC4A7, LAT, PLXNA1, HPS4, MARK3, LEF1, JAM3, SNIP1, CCDC6, NUP214, BRD3, ABCC1, PTPN18, ANKRD17, SNX17, DCTN2, CHERP,
DCTN1, SSR1, IFT38, GTPBP1, CASKIN2, INCENP, DNAJA2, PHF10, AKAP13, NFATC2IP, TMEM87B, SUZ12, CDC42EP4, MYEF2, GZMH, IRF2BP2, ARHGAP17, EIF4EBP2, GMEB2, ARID3B, ARID3A, TUBA1C, GFPT1, CHMP7, TCOF1,
GOLGA8A, GIGYF2, EZH2, LAIR1, MTMR14, NCOA3, ARHGEF16, RCOR3, ATF1, MDP1, ARMCX3, TENM4, SSBP3, OSBP, ASMTL, PJA2, TXN2, RBBP6, TLE1, PRKCD, RALBP1, NISCH, ARHGDIB, RAB8B, HMGN1,
ABRAXAS1, PFN1, MLLT3, DDX21, CD207, C2CD5, SLC23A2, PFKFB2, KDM2A, TIAM1, UFD1, SNRPA1, FOXC1, TMEM179B, ATP1A1, RPS6KA5, SNX5, CADM1, CNOT12, PGM3, ADD3, PARD3, RAPGEF1, RPP30, SCRIB,
RPS2, TERF2IP, ATP5IF1, NDRG2, KHSRP, RSBN1L, RPLP2, ANKRD11, H4C1, EIF2S1, PRP4K, PMPCB, CD47, MED13, IKZF1, ELMO1, F5, GIT1, NCAPD3, SUPT6H, MPP2, SACS, TEX2, UBA1, ESYT1,
SLAIN2, TSFM, TJP3, RFTN1, RAI1, DNAAF2, BAD, MANF, PHF20, MACROH2A1, NAP1L1, MVB12A, KIRREL1, SRC, NUP160, CYBRD1, FLII, PHKA2, CUX2, SMARCA4, AAK1, CD96, MYH9, RAD18, SYTL1,
MYADM, HNRNPK, REPS1, KMT2B, PTPN7, SPICE1, DDX51, SFR1, NEMF, CSTF2T, KANSL1, GAPVD1, ATG7, UBE4B, DHX36, LIMA1, ITGAL, EMB, GTF3C1, NCOA2, DYNC1H1, ANAPC1, NCOA5, CHD8, PPM1A,
TXNDC9, HDGF, NCK2, MAP1S, NCOR1, GGA2, MED12, FOXJ3, MYNN, SGPL1, TRAM1, LPXN, ATP11B, DSN1, RCSD1, BRWD1, PFKP, ATAD5, GRB10, GTSE1, CCNL2, HIVEP1, SLC29A1, SORT1, PPFIBP1,
PTPN6, EPS15, KHDRBS1, RALGAPB, SMC6, AKAP11, TXLNG, ITGAV, ITPR3, HNRNPUL1, POLR1G, HLTF, THRAP3, TSC2, MCM2, RMDN3, CERT1, ILF3, FBXW9, RNF20, SRP72, HNRNPC, TAF15, ASPM, MAP4K2,
NT5E, MAPT, PHC2, HMG20A, TLE3, TMPO, PRKACB, TPPP, MAP3K11, SHCBP1, DOT1L, TMCC1, DBN1, TBCB, DENR, HDAC2, SPAG5, PLCG1, CEP131, ALS2, FRYL, CBX8, GOLGB1, PHLDB2, DDX42,
RNF169, IGF2BP3, KLC3, SNX1, KCNH2, AFF2, PATL1, COASY, NBN, SNTB1, FRA10AC1, MAF1, CD1B, EIF4G1, NACA3P, GAPDH, CHD9, ARHGAP35, PGK2, TAF9B, NSL1, TBC1D9B, RASGRP4, H4C6, SLC44A2,
DCP2, ATAD2, EAPP, RPTOR, OGFR, TRAC, MAP3K2, MAP1A, APC, ABRAXAS2, KRT1, HNRNPA2B1, TMEM131L, CCDC25, MADD, NFIA, CDS2, BLVRA, NOB1, RPS8, OTUD4, SSRP1, AAGAB, KLF12, SMAP2,
AHCTF1, AHNAK, TBC1D22B, GPATCH2, CAMSAP2, CD226, CAD, EIF2S2, MAP4, SAFB, CD38, H4C15, ENO1, PABPN1, NBAS, KPNA4, EIF6, BPTF, CREBBP, LIMD1, NOTCH2, PRKCA, DDX55, NFIL3, PACC1,
CCT8, MZT2B, CNOT4, MFAP1, NOP14, MBP, SEC24B, JUND, MKI67, MDM2, TKT, ADGRL1, TAPT1, DNAJC8, RUNX1, GBF1, TSC22D1, PLXNB2, CLK3, LARP4B, UBE2E2, CSNK1E, PRRC2C, CKAP2, SLC39A3,
KPNA1, LIG1, TAL1, CDCA8, BCR, PPIG, TRAF5, KRI1, RPS6KA3, PPFIA1, FOXO3, PLCG2, RALY, FNIP1, CEP170B, ETV3, RSF1, POM121C, ARID1A, TICRR, ELK4, FXR1, BZW2, RGCC, POP1,
PHF21A, SCAF11, TOB1, NPM1, NUMB, CEP72, CABLES2, RNF214, DNM2, ALYREF, PAICS, ODF2, CLSPN, STXBP3, ALCAM, SIK2, TENT4B, SIPA1L1, PPP4R2, HMBOX1, HTATSF1, GRAMD1A, ARHGAP45, NAB2, HYOU1,
SLC24A1, SIX6, ACBD3, SCD, PALLD, HDAC7, PRKAR1B, SPAST, SMARCC1, CIRSR, ACAA1, MRTFA, TOPBP1, POGZ, NASP, DSP, HNRNPA3, ECE1, RAD9A, PLXNB1, NEDD9, STK26, FEN1, IPO8, STT3B,
RBBP8, CPSF7, TGS1, JADE1, GYS1, SUV39H1, PRKCI, FNIP2, RNF139, HSPA4, TBC1D2B, DNPH1, ARFGAP2, PPIA, NDUFAB1, TWF1, MRPS16, DYNC1LI1, CDCA3, KPNA3, MED14, KLF16, CLN3, DOCK5, SP100,
ADA, KDM4B, SYNRG, RBM14, KAT5, EIF4ENIF1, KIF13B, PRKDC, DHX16, APEH, DNAJC5, CSNK1D, DEF6, ARPC1A, SMARCE1, TRIP12, SSH2, SNX29, SLC26A6, FKBP1A, CIC, GLE1, PNISR, AATF, UHRF1,
PDE4A, PHF14, STAG1, FBXO4, PDCD4, IRS1, GPKOW, PPP1R12C, STK39, HEXIM1, NEK7, LY9, UGGT2, HCFC1, PPME1, TRERF1, PPIL4, DDX41, ELAVL1, UBR2, BAZ2A, GSDMD, NIN, NUP50, MAP3K10,
HSPA14, PIP4P2, H4C8, PFAS, DCAF5, MAP3K7, SNX15, SH3BGRL3, DEPDC1B, FAM169A, PEX1, ACD, EML4, CACNA2D2, H4C16, CREB1, RUNX1T1, GCN1, MDH2, HSPA8, NEO1, CCNT2, CNNM3, SRFBP1, PGM1,
DCAF8, PDAP1, POU3F2, ANAPC5, JPT1, PFKFB3, CCDC88C, EIF3B, SFPQ, PSEN1, AKAP9, JAK3, TTC14, STAT5B, TRAFD1, MUS81, RPRD1B, RTN4, HNRNPA1, TMED10, DMXL2, SHC1, H4C14, TFDP1, TDRD7,
P2RY11, PEBP1, EIF2AK2, CBFA2T3, E4F1, RASAL3, IWS1, CD3G, BCL7C, ST6GAL1, TMED1, AFF1, PTPRF, RIC1, TASOR, PA2G4, ELF1, EPB41L5, ARPC3, TDRD3, POLA2, PCYT1A, SUGP1, LSAMP, SKAP1,
OSTM1, TNRC6A, FMNL1, FLNB, SP3, RCC2, RYBP, STAU2, POM121, TIMELESS, BAG6, SETD1A, STK4, PIEZO1, TMF1, GOLGA4, MICAL1, PPP1R2, CTNNB1, NEDD1, NEK9, DAGLB, STX10, STK38, HDAC1,
CDK12, SON, TEC, ARVCF, IQSEC1, PTPRCAP, NOL8, COPA, RBM12, PDE11A, TRMT2A, ARHGAP30, CD7, SLC25A46, TUBB6, FGF16, RPL22L1, TTLL4, LCP2, KCNAB2, CARMIL2, BST2, PTK7, GORASP2, FKBP5,
SLC38A2, CCNL1, GCFC2, HJURP, PURA, DBNL, LRWD1, SIN3A, TOM1L1, CDC23, FAM13A, DVL2, PRR11, SNX2, H4C3, BLOC1S3, TAMALIN, ANTXR2, FAM234B, TRIP11, NFATC4, RAP1GAP2, EIF2B4, PCBP1, RB1,
CDCA5, CSNK1G2, UBASH3A, BATF3, CENPV, PDLIM1, MPRIP, PPP1R9B, CLUH, CALM2, NIPAL3, LASP1, GAS2L1, RBM3, KDM3B, MLH1, PON3, MTRES1, COPB2, ICE1, LRBA, RBBP4, CAPG, MAPK14, MSL3,
COPS7B, JAKMIP1, TENT2, HDAC9, TJP2, DNTTIP2, ERBIN, BCLAF1, MIGA2, STUB1, RAD21, ROCK2, CHD1, MTDH, MRE11, ARHGAP32, OCIAD1, NOP2, EHMT2, NEDD4, RRM2, NELFB, RBM39, CD82, SUDS3,
SAMD1, UBXN1, NCAPH2, IGF2R, HSP90AA1, MARF1, CORO1A, SEPTIN5, RAB1A, BRD9, ADD1, PACSIN3, PDPK1, TXLNA, FYB1, RAD23A, CAPN7, IQCE, CDR2, EME1, SAC3D1, FLVCR1, EIF4G2, DOCK4, MACF1,
ATRIP, INTS10, TOPORS, MAPK3, PBRM1, RBM6, FRAS1, ITGA4, PPP1R14B, BLM, TPD52L2, PKP4, NOP58, PNKP, NIFK, ATXN2, ELOA, PAK4, CDK6, TAGLN2, ABCC4, BRD2, RBM4, CLDN12, CLTC,
PRDX4, SUGP2, GYPC, ATG4B, CHTF18, FARP2, GMIP, MAST3, TNPO3, DUS3L, NT5C, PCF11, RFFL, TROAP, NUFIP2, PPA2, PKM, PSRC1, CD2AP, CDC40, PHF6, ARFGEF2, BET1L, ROBO3, PSMC4,
DNMT1, SBNO1, BRME1, TNIP1, PPP6R3, CCNE2, PPM1G, INPP4A, RBMS2, DOCK11, PPP1R13L, CTPS1, TCF20, PRKAB1, LRRFIP1, SHKBP1, SAP30, ROCK1, CLMN, BARD1, NPTN, PARG, CHD3, ARHGAP9, RRP12,
PUM2, OTUD5, TFDP2, DNAJC21, FUS, SORBS3, PRPF3, TBC1D15, RFX1, GRK6, DCAF10, RNH1, SH3BP1, HUWE1, PCNT, ATP13A3, SENP5, IBTK, ARHGAP5, PRNP, SIPA1L2, TOP2B, DSG2, MEX3B, CEP89,
GTPBP4, TTK, OIP5, FIP1L1, ARHGAP12, ETS1, ARFGEF1, BRAF, SLC1A5, CAMK4, KPNA2, NCOA7, ANLN, BCL2L11, SMG6, TUBGCP3, CSTF3, HP1BP3, AKNA, H4C5, RRN3, SLC12A7, BUD13, OSTF1, PURB,
FUNDC1, COX6C, CCDC88B, MRTFB, PDS5A, BYSL, TNRC18, ANKRD27, BPIFB6, CDKN2AIP, CHMP3, SRRM1, CDC5L, DTD1, SLC2A4, FCHO1, PRCC, NOC2L, RBM5, NDC1, KIF2A, SETD1B, MPHOSPH6, ARMC10, BORA,
SAMD4B, SAFB2, MGA, SERINC1, FAM8A1, GPHN, RNF34, NUP93, KIF21A, SNAPIN, NFIC, TBC1D10C, LMNB1, MIR1244-1, MYO18B, DMTN, NDUFV3, OSBPL8, RRP1B, BICD2, PSMC1, RPL37, MYSM1, REV3L, NCAPD2,
PPAN-P2RY11, ABL2, GRAP2, CEP41, PDZD7, CIT, BCL7B, SMARCA5, PDLIM2, NAP1L4, OXSR1, H3C13, STPG1, CPSF1, ALB, MOCS2, ADAMTS18, PXN, STK10, NFRKB, TANC2, ICAM1, MKNK2, PI4KA, BCL11B,
PUSL1, CENPF, GOLGA5, IVNS1ABP, NONO, FADD, LRCH3, EHBP1L1, PDS5B, IPO5, DLG1, EXOSC2, LMNB2, PPP2R5E, IGSF8, MAP2K2, ITGB2, SMARCD2, TPR, GSK3A, SV2A, TOR1AIP1, PTPRB, RB1CC1, MTA1,
PRKAR1A, SEPTIN2, TNFRSF8, SCAP, PARP1, VPS50, CLPP, DDX54, SLC22A5, STARD3NL, ITGA2, IGF2BP2, GTF2I, LZTS1, EGR2, RFC1, PRKAR2B, SASS6, ARHGEF1, PHF2, MAFK, PLEKHA5, EIF3D, TMEM87A, JUN,
MIER1, GINS2, SUPT20H, FAM76B, IQGAP2, FRY, SUN2, CASP8AP2, WASHC2C, RPS6KB2, PRDM10, HNRNPM, SVIL, OSBPL3, ATXN7L3, ANAPC2, CEP43, ATF7IP, SCML2, STRN, CENPC, HEATR6, SALL2, SENP3, GCSAM,
RAB11FIP5, NFKB1, TMIGD2, ARHGEF11, SIRPG, CPD, RFX7, MINK1, STIM1, HSD17B4, LRFN1, MTMR3, TM9SF3, PTPRA, STRN4, RANBP2, TAF3, CD1C, MAP3K4, BCOR, MTUS1, MYCBP2, HAUS6, MSN, SLC4A1AP,
LDHA, BTN3A2, ITPRID2, PPAN, EPRS1, ARID4B, GAS7, LUC7L, SSX2IP, SRSF6, EVI2B, BRSK2, AGAP2, PPFIBP2, OBI1, ARPP21, TMEM230, FGD3, NCSTN, TDP1, SETBP1, RALGAPA1, ING5, ARHGEF2, EIF4H,
NET1, RPL17, TSC22D4, PRRC2A, MORC2, TOB2, CPSF2, CDK17, RUBCN, ICE2, COIL, AGFG1, RPL26L1, RER1, EPB41, KANSL3, ELK1, TRPT1, PHC3, RPS7, TLK1, MFF, SLC9A1, TP53RK, RABEP1,
NTRK1, NACA, CAP1, ACBD5, KIF2C, GBP1, HMGCS1, CNTNAP2, SGTA, MLKL, PTGES3, GIGYF1, SQSTM1, CRYBG1, CENPT, MAT2B, ATP11C, PAGR1, DDX59, SMN1, TRIO, UBR1, MED24, LPP, MCM6,
NBEAL2, EP300, MTCL1, DOK2, HDAC3, EEF2K, HIVEP2, NFIX, PASK, SPEN, PLEC, SLA, POLA1, PJA1, THEMIS, PRKD2, LSM14A, CTCF, RSPO4, CAMK2D, ASXL2, DCP1A, KNL1, PANK4, RBM33,
CDK1, MLLT6, METTL2B, MAP7D3, MIS18BP1, MCC, ELF2, NMD3, MICAL3, SRPK2, U2SURP, GATAD2B, MAP4K1, AKAP1, RIC8B, DAXX, SHANK3, RBM23, RBM34, FUBP3, BRF1, RANBP1, PALB2, ENC1, BZW1,
PRKAA1, BAG4, RAVER1, RPL31, KANK1, MAP3K12, BRPF1, NUCLEOLIN, TP53BP1, CRTC1, FRMPD4, PHF8, DNTTIP1, ALKBH5, HERC2, PARD6A, STRN3, PTPRS, CCDC61, MAP7D1, PTPRC, CD5, GSDME, ANKS1A, SRSF2,
CLASP1, CLASRP, MDN1, C1QBP, HNRNPH1, PPP1R35, TPI1, HNRNPH3, ATG3, NOL9, TOM1, SMC3, GOPC, IKBKB, JPT2, ITSN1, TNFAIP3, SPTBN1, DKC1, SIRT1, ATXN2L, PRMT3, CRKL, MATR3, TAOK1,
CCND3, LAX1, TRIM24, ARID4A, PLEKHA1, PSMD2, NDUFS3, ANTXR1, PNN, TFG, PPID, DNM1L, ATL2, POLR3E
